# NUFIP1

Organism: Homo sapiens
Source: Enrichr library Enrichr Submissions TF-Gene Coocurrence
Set type: genes that most often occur with a transcription factor in gene lists submitted by users
Resource: http://amp.pharm.mssm.edu/Enrichr

Genes (299):
CCT5, IPO5, MRPS12, ID1, IMPDH2, DUSP4, ESF1, MKI67, LRPPRC, URB2, WDR3, NOB1, POLR2D, NUP153, RRP1B, WEE1, LYAR, RPP40, VRK1, HSP90AA1, LRIG1, HSP90AB1, CDCA8, FANCA, HEATR1,
KRR1, DTL, RRP15, NCOA3, EFNA2, BTG1, DDX21, CSE1L, SET, EIF3B, RFC3, NOL11, RRS1, HSPA9, RANBP1, GADD45B, TFAM, MCM10, ATIC, SLC7A5, SLC7A11, CCN2, PXDN, PITRM1, SERPINE1,
POLR1G, NFIL3, SGK1, ABCE1, WDR43, UTP4, TTK, CCND1, EXOSC2, FEN1, PRIM1, C1QBP, MAK16, DDX18, ZFP36L1, ZNHIT6, TSR1, IRS2, RRP9, SSB, NOP58, NOP16, GNL3, NAT10, GEMIN5,
PFAS, FOS, EIF1, NUF2, IER3, MRPS7, SEH1L, PDPK1, HSPA14, CDC25A, DDX39A, BRIX1, POLR1C, FOSL2, EEF1E1, DNPEP, NIFK, UTP20, PNPT1, HELLS, DDIT4, CELSR1, MPHOSPH10, SYNCRIP, ECT2,
SRCAP, ORC1, SLC2A1, MAD2L1, BHLHE40, EPRS1, KLF6, PMAIP1, XPOT, CCDC86, TTC27, CDC7, CCT6A, TFRC, ASNS, PWP1, RUVBL1, NOP2, PPAN, CDK1, DCAF13, TIPIN, LTV1, GRWD1, SRSF7,
PRMT5, MDN1, DHX15, TMPO, SLC16A1, GTPBP4, CCT4, PPAT, METTL1, EIF2S1, WDR75, ETF1, PSAT1, AURKB, CTPS1, CCNA2, PRNP, HSPH1, PA2G4, IMP4, GDF15, WDR74, RPF2, CITED2, PAK1IP1,
PUS7, HMGA1, MCM2, PLK2, CCNB1, DUSP1, NAP1L1, NOLC1, CKS2, KPNB1, UTP14A, TRIP13, SRM, UTP15, MYBBP1A, VSIG2, UCK2, NSUN2, RCC1, PPRC1, NPM1, TAF1D, LMNB1, GNL2, NOL6,
DIS3, DUSP6, NOP56, RFC4, NOCT, FKBP5, ODC1, MSH6, DIMT1, POPDC1, POLR1E, GTF2F2, FEM1C, NOC3L, SRFBP1, CHD7, HSPD1, PUS1, JUNB, DDX20, MAT2A, SERBP1, CHEK2, RCL1, PNO1,
IER2, DDX10, TGIF1, ITM2C, KPNA2, PHGDH, PCNA, NDUFAF4, PKN1, HSPA8, EIF3A, EGR1, POLR1B, SNRPD1, HES1, PIK3R1, MCM3, EXOSC8, TARS1, LSG1, B3GNT2, NAMPT, THBS1, DNTTIP2, PIGU,
CDC20, CHORDC1, NUCLEOLIN, MCM5, NMD3, SINHCAF, TRIB1, MCM6, DNAJC2, TOP2A, CDC6, DLC1, CEBPZ, NOP14, CCT2, RAN, POLR1F, SRSF3, UTP18, G3BP1, MRTO4, RRM2, RRP12, BIRC5, HOOK2,
SDAD1, SLC19A2, SLC25A33, GADD45A, YRDC, RRM1, NASP, HSPE1, SMC2, GART, SLC20A1, TRAF3, UMPS, KLF4, MTHFD2, DDR2, MYC, SPRY2, CDKN1A, FARSB, WDR12, NAA50, SLC7A1, KIF11, NAA15,
CISD2, USP1, IFRD1, HOOK1, TCOF1, MCM4, HSPA4, BYSL, HNRNPU, MTHFD1L, NIP7, PHLDA1, TOMM40, JUN, SNRPA1, DKC1, SERPINB8, WDR36, CD44, RSL1D1, GPATCH4, GMNN, ENC1, PIM1
